# Slc43a2

Organism: Mus musculus
Source: miEAA, miRTarBase mature

microRNAs (9):
mmu-miR-149-5p mmu-miR-707 mmu-miR-329-3p mmu-miR-7b-5p mmu-miR-324-3p mmu-miR-377-3p mmu-miR-342-3p mmu-miR-3473c mmu-miR-362-3p
